GO term: membrane disassembly
Species: Mus musculus
Database: Gene Ontology annotations
Description: The controlled breakdown of any cell membrane in the context of a normal process such as autophagy.
Identifier: GO:0030397
Synonyms: membrane breakdown; membrane catabolism; membrane degradation
Parent terms: is a cellular component disassembly; is a membrane organization
Child terms with annotated genes: nuclear membrane disassembly (11)
Aspect: biological process
Evidence codes: IDA direct assay

Genes annotated directly (1):
- Plaat3 (phospholipase A and acyltransferase 3): involved in, IDA PMID:33854238

Further genes annotated to more specific terms (11):
Akap8l, Atr, Cdc25a, Cdk1, Chek1, Dctn1, Ndel1, Padi4, Pafah1b1, Plk1, Wee1
